Transcription factor: CREB5 (cAMP responsive element binding protein 5)
Species: Homo sapiens
Database: ChEA3 tissue library, pancreas
Content: genes co-expressed with the factor in samples of this tissue

Co-expressed genes (300):
RP1-302D9.5 HNRNPA1P9 RP11-758I14.2 MTND1P21 RP11-359P18.8 MTCO3P19 MTND6P14 LALBA APOOP3 HLA-N MTND3P8 RNF141 MTCYBP6 RP11-479G22.7 RP11-592P9.3 MAST4 COX6CP8 MTND4P32 PAICSP1 RP11-111E14.2 RPS29P25 RP11-719C20.1 RP11-27G13.5 AC006022.4 AC002542.2
RP11-98L12.2 ADAD1P2 RP11-317O24.3 RP11-174N3.4 MTND4LP21 RP11-435F13.2 MTCYBP31 CACYBPP1 OR8G2P RP1-37N7.6 RP11-296L22.7 MAMLD1 MTND4LP24 OR1A2 MRPL20P1 CTC-311G1.1 RP11-399K21.5 TPT1P10 MTND5P15 UBE2Q2P8 RP11-365D9.1 MRPS33P3 RP11-293G6__B.8 RP1-37M3.8 MTCYBP32
COX7CP1 RP11-144H23.2 MTATP6P19 AC016696.1 CTC-550M4.1 AIG1P1 ZBTB21 OR10H3 RP3-406A7.5 MRPS31P1 DIP2C-AS1 HIGD1AP17 RP11-169I9.2 RP1-152L7.9 HNRNPA1P42 SNRPGP3 RP5-874C20.7 RP11-475D10.5 HNRNPA1P68 RP11-367O10.1 HNRNPA3P9 RPL36AP33 MRPL35P2 MBNL2 TRAJ4
GLUD1P9 RP5-926E3.1 ACSBG2 UBQLN2 GADD45A MTCYBP23 DNAJC19P5 OR2AK2 AMPD3 AC016549.1 SUMO2P15 C10orf53 NPM1P41 RP11-129G17.2 TP53BP2 CENPUP2 RP11-303G3.9 RP3-425C14.6 OR56A3 RP11-51E20.1 MARF1 RP11-764I5.1 AC012513.4 RP11-359I18.1 ABC8-43014700C16.1
BUB1P1 MTND5P26 MTND2P2 ST7 IL7 RP11-115P21.1 GPX6 MTCO2P18 PHB1P15 TRAF3IP2 CYB5AP5 EBLN2 RP11-1174L13.2 MTND6P32 ZSCAN12P1 MTCO3P46 TOR1AIP1 RP11-638I2.10 TAS2R63P RP11-56B16.2 RP11-5A11.2 SLC24A5 CIMIP7 RP11-198M15.1 MAP4K5
AC006499.3 FTH1P14 YBX1P8 RP11-353J17.3 TAS2R46 RPF2P2 CTD-2325K12.1 NEK4P3 GPR3 RP11-611O2.6 AC000374.1 SDHCP2 RP11-357J22.1 HNRNPA1P15 BACH2 CYCSP53 RP11-803B1.2 RFPL3S DAO MTND5P2 ATP5PDP4 MAPK8 DNAJB7 LATS1 RP11-134N8.2
RP11-289A15.1 RP3-422G23.3 CST9LP1 DNAJC19P1 OR51F3P RP5-1125M8.3 PSMD6 DTNA MTATP6P11 RAF1P1 RP3-416J7.1 RP11-123K3.4 HMGB3P7 SNRPCP4 MTND5P19 HIGD1AP12 IFNK RPL31P52 OR7D1P MTND4P10 OR52E5 NDUFS5P1 TTLL8 VEZF1 NUTM2HP
RP11-112L18.1 CTD-2313N18.8 RP11-571F15.2 RP5-903E17.2 EIF4BP4 OR5AU1 FAM167A RP11-829H16.5 SPAG1 RP11-697N18.2 CNOT4 RP11-492I2.1 HIVEP2 MAJIN LL22NC03-80A10.11 RPL34P22 FGF7P1 SLC22A9 HNRNPA3P15 RP11-368M16.6 ZDHHC14 OTUD4 RP11-427P5.3 STK32B LRRFIP2
ATP5MFP6 OR7E145P RPL12P20 UBE2D3 HDX SLC35F4 DGAT2L6 ATXN7 RP11-927P21.12 RP11-400K9.2 AP000662.9 AGFG1 OCLM STX12 MTND6P33 RP11-448K10.1 RP11-392A14.9 AC074338.4 ODAD4 MTCO3P2 RPEP6 ZNF90P2 RP5-1174J21.2 RP11-182I10.1 HSPA8P19
OR1A1 RP11-505P4.5 RP11-548H18.2 NEURL3 RP11-386B13.1 ZNF774 ADGRG3 CACNB2 LRRC4 RICTOR MTCO2P19 AGO2 RAB39A TRIM26BP AC019084.7 AK4P2 BP-2171C21.2 LAMTOR3P1 VN1R90P FCF1P4 GCSAM JMJD1C TANC2 ZNF519P4 NRIP1
RP11-361M4.1 TET2 RALGAPA1P1 RP1-72A23.1 RP11-170L3.4 PGAM1P3 RP11-817O13.1 MTND1P11 TAB2 ZNF571 RP13-1056D16.2 MTCYBP3 FOXP1 GJB7 H1-7 RP11-322D14.1 RP11-1060J15.3 CFAP210 UBE2V1P1 ZNF101P2 MTATP6P25 TPMTP2 PITRM1 MTND4P14 EIF4BP2
NFKB1 RP11-456J20.1 NIP7P3 RP11-568J23.7 KCNAB1 CRY1 RP11-56B16.1 RP13-461N9.2 RP11-82O19.2 HNRNPA3P11 RP11-689E3.2 CBLL1 MAPK10 DNAI1 SYF2P2 SEC24A ELL2 RP11-384A12.1 RP11-927P21.6 SIK3 RASGRP3 REL IDI2 TAC4 WAC
